# phosphoglucomutase activity

Organism: Canis lupus familiaris
Source: Gene Ontology annotations
Aspect: molecular function
Evidence codes: IBA biological aspect of ancestor; IEA electronic annotation

Catalysis of the reaction: alpha-D-glucose 1-phosphate = alpha-D-glucose 6-phosphate.

Genes annotated directly (3):
- PGM1 (phosphoglucomutase 1): enables, IEA
- PGM2 (phosphoglucomutase 2): enables, IEA
- PGM2L1 (phosphoglucomutase 2 like 1): enables, IEA

Shown not to apply (1):
- PGM5 (phosphoglucomutase 5): enables, IBA

Identifier: GO:0004614
Parent terms: is a intramolecular phosphotransferase activity
